Organism: Canis lupus familiaris
Source: Gene Ontology annotations
Aspect: biological process
Evidence codes: IMP mutant phenotype

Genes annotated directly (1):
- RAB13 (RAB13, member RAS oncogene family): involved in, IMP PMID:18779367

GO term: trans-Golgi network to recycling endosome transport
The directed movement of substances, in membrane-bounded vesicles, from the trans-Golgi network to the recycling endosomes.
Identifier: GO:0044795
Parent terms: is a endosomal transport
